transcription coactivator binding
Macaca mulatta, Gene Ontology annotations

Binding to a transcription coactivator, a protein involved in positive regulation of transcription via protein-protein interactions with transcription factors and other proteins that positively regulate transcription. Transcription coactivators do not bind DNA directly, but rather mediate protein-protein interactions between activating transcription factors and the basal transcription machinery.

Identifier: GO:0001223
Parent terms: is a transcription coregulator binding
Aspect: molecular function
Evidence codes: IBA biological aspect of ancestor; IEA electronic annotation

Genes annotated directly (1):
- VGLL4 (vestigial like family member 4): enables, IBA

Genes annotated directly: enables, IEA (40):
ZBTB17, AR, NR4A3, ZBTB8A, EPAS1, GATA3, PGR, SMAD3, GATA1, MED1, TERT, GATA4, BEX1, STAT1, PPARD, ZBTB49, ATF7, FLYWCH1, RELA, TEAD2, EP300, LHX3, HIF1A, CCNT2, RXRA,
NHLH2, MED25, TP53, AHR, ESR1, GATA2, RARA, CDK9, CIT, MED6, RORA, GATA6, SMAD4, THRB, CREBBP
